Organism: Homo sapiens
Source: TISSUES (Jensen lab), knowledge channel; confidence from 1 to 5 (part 1 of 2)
Aspect: BrendaTissueOBO

Genes annotated directly: confidence 4, UniProtKB-RC (7981):
A1BG A2M A2ML1 A4GALT A8K613_HUMAN A8MZD0_HUMAN AAAS AACS AADACL2 AADACL3 AAGAB AAMDC AAMP AANAT AARS1 AASDHPPT AATF ABCA12 ABCA5 ABCA8 ABCB5 ABCB7 ABCB8 ABCB9 ABCC10
ABCC11 ABCC12 ABCE1 ABCF2 ABCF3 ABCG2 ABHD1 ABHD10 ABHD12 ABHD13 ABHD14B ABHD15 ABHD17A ABHD17B ABHD17C ABHD2 ABHD4 ABI1 ABI2 ABI3 ABI3BP ABITRAM ABL2 ABLIM1 ABR
ABRAXAS1 ABRAXAS2 ABT1 ABTB2 ACAA1 ACACA ACAD10 ACAD11 ACAD8 ACAD9 ACADSB ACADVL ACAP2 ACBD3 ACBD4 ACBD5 ACD ACE ACE2 ACER2 ACER3 ACIN1 ACKR2 ACKR3 ACLY
ACO1 ACO2 ACOT13 ACOT2 ACOT4 ACOT7 ACOT9 ACOX1 ACOX3 ACOXL ACP1 ACP2 ACP3 ACP4 ACP5 ACP6 ACR ACRV1 ACSBG1 ACSBG2 ACSL1 ACSL3 ACSL4 ACSL6 ACSS1
ACTA2 ACTB ACTG1 ACTG2 ACTL6A ACTL7A ACTL7B ACTL8 ACTL9 ACTN1 ACTN4 ACTR10 ACTR1A ACTR1B ACTR5 ACTR6 ACTR8 ACTRT1 ACTRT2 ACVR1 ACVR1B ACVR2A ACVRL1 ACYP1 ACYP2
ADA ADAD1 ADAD2 ADAM10 ADAM11 ADAM12 ADAM15 ADAM18 ADAM2 ADAM20 ADAM21 ADAM29 ADAM30 ADAM32 ADAM33 ADAM7 ADAM9 ADAMTS13 ADAMTS18 ADAMTS6 ADAMTS7 ADAMTSL4 ADAMTSL5 ADAR ADARB1
ADAT1 ADCK1 ADCK5 ADCY10 ADCY4 ADCY5 ADCYAP1 ADCYAP1R1 ADD1 ADD2 ADD3 ADGB ADGRA2 ADGRE1 ADGRE5 ADGRF2P ADGRF4 ADGRF5 ADGRG1 ADGRG6 ADH1B ADHFE1 ADI1 ADIPOR2 ADK
ADNP ADNP2 ADO ADORA3 ADPGK ADPRHL1 ADPRM ADRA1D ADRA2A ADRB1 ADRB3 ADSS1 AEBP2 AFAP1L1 AFAP1L2 AFF1 AFF2 AFF3 AFF4 AFG2A AFG2B AGA AGAP1 AGBL2 AGBL3
AGBL5 AGFG1 AGFG2 AGGF1 AGK AGMAT AGO1 AGPAT3 AGPAT5 AGR2 AGTPBP1 AGTR1 AGTR2 AGXT2 AHCTF1 AHCY AHCYL1 AHCYL2 AHDC1 AHI1 AHNAK AHNAK2 AHR AHSA1 AHSG
AIDA AIF1L AIMP2 AJUBA AK2 AK3 AK4 AK7 AK8 AK9 AKAP1 AKAP11 AKAP12 AKAP13 AKAP14 AKAP17A AKAP19 AKAP3 AKAP4 AKAP8 AKAP8L AKNAD1 AKR1A1 AKR1B1 AKR1B15
AKR1D1 AKR1E2 AKR7A2 AKR7A3 AKT1 AKT2 AKT3 AKTIP AL117481 ALAD ALAS2 ALCAM ALDH16A1 ALDH18A1 ALDH1A2 ALDH1B1 ALDH1L2 ALDH3A1 ALDH3A2 ALDH3B2 ALDH4A1 ALDH5A1 ALDH7A1 ALDH9A1 ALDOA
ALDOC ALG13 ALG2 ALG3 ALG6 ALG9 ALKBH2 ALKBH4 ALKBH6 ALKBH7 ALKBH8 ALMS1 ALPG ALPK1 ALPP ALS2CL AMBRA1 AMD1 AMFR AMHR2 AMOT AMOTL1 AMOTL2 AMPD2 AMPD3
AMPH AMPQ_HUMAN ANAPC1 ANAPC11 ANAPC2 ANAPC4 ANAPC5 ANAPC7 ANGEL1 ANGPT2 ANGPT4 ANGPTL1 ANGPTL2 ANGPTL4 ANHX ANK3 ANKAR ANKEF1 ANKFY1 ANKH ANKIB1 ANKLE2 ANKMY1 ANKRD12 ANKRD13A
ANKRD13B ANKRD13D ANKRD17 ANKRD20A1 ANKRD26 ANKRD27 ANKRD28 ANKRD33 ANKRD34A ANKRD37 ANKRD46 ANKRD49 ANKRD6 ANKRD7 ANKRD9 ANKS6 ANLN ANO1 ANO10 ANO6 ANP32B ANP32E ANTKMT ANTXR1 ANTXR2
ANXA1 ANXA2 ANXA3 ANXA4 ANXA5 ANXA6 ANXA8L1 AOC1 AOC3 AOPEP AP1AR AP1G1 AP1M1 AP1M2 AP1S1 AP1S2 AP2A1 AP2A2 AP2B1 AP2M1 AP2S1 AP3B1 AP3M2 AP3S1 AP4E1
AP4S1 AP5S1 APBA2 APBB1 APCDD1L APEX1 APH1B APLF APLP1 APLP2 APMAP APOA1 APOBEC3B APOBEC3D APOBEC3F APOBEC3G APOBEC4 APOBR APOH APOL1 APOL2 APOL3 APOL4 APOL5 APOL6
APOLD1 APPBP2 APRG1 APRT APTX AQP1 AQP5 AQP8 AQR ARAF ARB2A AREL1 ARF1 ARF3 ARF4 ARF5 ARF6 ARFGAP1 ARFGAP2 ARFGAP3 ARFGEF1 ARFIP1 ARFIP2 ARFRP1 ARG2
ARGLU1 ARHGAP11A ARHGAP11B ARHGAP12 ARHGAP17 ARHGAP19 ARHGAP20 ARHGAP21 ARHGAP22 ARHGAP26 ARHGAP30 ARHGAP33 ARHGAP36 ARHGAP42 ARHGAP44 ARHGAP45 ARHGAP5 ARHGAP8 ARHGDIA ARHGEF1 ARHGEF10 ARHGEF15 ARHGEF26 ARHGEF3 ARHGEF39
ARHGEF40 ARHGEF5 ARHGEF6 ARHGEF7 ARHGEF9 ARID2 ARID3A ARID3B ARID4B ARID5B ARIH2OS ARL1 ARL13A ARL15 ARL17A ARL17B ARL2 ARL2BP ARL4A ARL4C ARL4D ARL5A ARL6 ARL6IP1 ARL6IP4
ARL8A ARL8B ARMC1 ARMC10 ARMC12 ARMC3 ARMC6 ARMC9 ARMCX1 ARMCX2 ARMCX3 ARMCX4 ARMCX6 ARMH4 ARNT ARPC1A ARPC1B ARPC5L ARPP19 ARPP21 ARRB1 ARRB2 ARRDC3 ARRDC4 ARSA
ARSB ARSD ARSK ART3 ART5 ARV1 ASAH1 ASAP2 ASAP3 ASB1 ASB13 ASB14 ASB17 ASB2 ASB5 ASB7 ASB8 ASB9 ASCC1 ASCC3 ASF1A ASF1B ASIC1 ASIC3 ASL
ASMTL ASNS ASNSD1 ASPG ASPSCR1 ASRGL1 ASTE1 ASTN2 ASXL1 ASXL2 ASXL3 ASZ1 ATAD1 ATAD2 ATAD3B ATAD5 ATE1 ATF2 ATF4 ATF5 ATF7IP2 ATG10 ATG101 ATG12 ATG13
ATG16L1 ATG2A ATG4A ATG4B ATG4C ATG4D ATG5 ATG7 ATG9A ATIC ATL1 ATL2 ATL3 ATMIN ATOH8 ATOSB ATOX1 ATP10A ATP11B ATP11C ATP13A3 ATP1A1 ATP1A2 ATP1A4 ATP1B3
ATP2A3 ATP2C1 ATP2C2 ATP4A ATP5F1A ATP5F1B ATP5F1C ATP5IF1 ATP5PD ATP5PO ATP6AP1 ATP6V0A1 ATP6V0A2 ATP6V0E1 ATP6V0E2 ATP6V1D ATP6V1E2 ATP6V1H ATP8A2 ATP8B1 ATP8B2 ATP8B3 ATP9B ATPAF1 ATPAF2
ATPSCKMT ATRAID ATRIP ATXN10 ATXN2L ATXN3 ATXN7 AUH AUNIP AURKA AURKC AUTS2 AVEN AVIL AVPI1 AZGP1 AZIN2 B2R5R8_HUMAN B2RA73_HUMAN B3GALNT2 B3GALT1 B3GAT3 B3GLCT B3GNT2 B3GNT3
B4DF76_HUMAN B4DIM8_HUMAN B4DLE8_HUMAN B4E0Y9_HUMAN B4GALNT2 B4GALNT3 B4GALT1 B4GALT2 B4GALT3 B4GALT7 B5MC82_HUMAN BABAM1 BACC1 BACE2 BACH1 BAG1 BAG2 BAG3 BAGE5 BAHD1 BAIAP2 BAIAP2L1 BANF1 BANF2 BAP1
BARHL1 BARX1 BATF2 BAZ1A BAZ2A BAZ2B BBC3 BBIP1 BBOF1 BBS2 BBS4 BBS5 BBS9 BBX BCAM BCAR1 BCAR3 BCAS3 BCAT1 BCAT2 BCDIN3D BCKDHB BCKDK BCL2 BCL2A1
BCL2L10 BCL2L12 BCL2L13 BCL6B BCLAF1 BCO2 BCOR BDH1 BDH2 BDP1 BECN1 BET1 BEX2 BEX3 BFSP1 BICDL1 BIN2 BIRC2 BIRC5 BIRC8 BLOC1S3 BLOC1S4 BLOC1S6 BLTP1 BLTP2
BLVRA BLZF1 BMAL2 BMERB1 BMF BMP1 BMP2K BMP4 BMP7 BMP8B BMPER BMPR1A BMPR1B BNIP3L BNIPL BOD1 BOD1L1 BOD1L2 BOLL BPIFA3 BPIFB1 BPIFB2 BPNT2 BRAF BRAP
BRAT1 BRCA1 BRCC3 BRD4 BRD8 BRD9 BRDT BRF1 BRF2 BRI3 BRIX1 BRME1 BRMS1 BRMS1L BRS3 BRSK1 BRWD1 BSPRY BTBD1 BTBD2 BTBD6 BTBD7 BTBD9 BTC BTG3
BTG4 BTN1A1 BTN2A1 BTN3A2 BTN3A3 BTRC BUB1 BUB1B BUB3 BYSL BZW2 C10orf90 C11orf68 C14orf119 C14orf180 C14orf93 C16orf46 C16orf78 C18orf32 C18orf54 C19orf12 C19orf18 C19orf33 C1D C1GALT1C1
C1orf115 C1orf159 C1orf198 C1orf56 C1QBP C1QL1 C1QL4 C1QTNF5 C1QTNF6 C1QTNF7 C1QTNF9 C1QTNF9B C20orf141 C2CD2 C2CD3 C2orf15 C2orf42 C2orf66 C2orf69 C3orf38 C4orf46 C5AR2 C6 C6orf120 C6orf62
C6orf89 C8orf44 C9orf57 C9orf72 C9orf78 CA11 CA2 CA4 CA5A CAAP1 CAB39 CAB39L CABIN1 CABLES1 CABS1 CABYR CACHD1 CACNA1H CACNB3 CACTIN CACUL1 CACYBP CADPS2 CALCA CALCOCO1
CALCOCO2 CALCR CALCRL CALHM3 CALHM4 CALHM5 CALHM6 CALM1 CALM2 CALM3 CALML4 CALR CALR3 CAMK2B CAMKK2 CAMP_HUMAN CAMSAP1 CAMSAP2 CAMSAP3 CAMTA2 CAND1 CAND2 CANT1 CANX CAPG
CAPN1 CAPN10 CAPN11 CAPN15 CAPN2 CAPN3 CAPN6 CAPNS1 CAPRIN2 CAPS2 CAPSL CAPZA1 CAPZA3 CAPZB CARD14 CARD19 CARF CARHSP1 CARS1 CARS2 CASC3 CASKIN2 CASP1 CASP4 CASP5
CASS4 CAST CASZ1 CAT CATSPER1 CATSPER2 CATSPERB CATSPERD CATSPERE CATSPERG CAVIN1 CBFA2T2 CBLB CBLL1 CBLL2 CBR1 CBR3 CBR4 CBX1 CBX2 CBX3 CBX5 CBX6 CBY2 CC2D1A
CC2D1B CC2D2A CCAR1 CCAR2 CCDC107 CCDC110 CCDC116 CCDC120 CCDC126 CCDC13 CCDC136 CCDC14 CCDC146 CCDC180 CCDC181 CCDC184 CCDC22 CCDC25 CCDC38 CCDC39 CCDC40 CCDC47 CCDC51 CCDC59 CCDC6
CCDC62 CCDC70 CCDC8 CCDC80 CCDC81 CCDC86 CCDC87 CCDC88A CCDC9 CCDC90B CCDC91 CCDC92 CCDC93 CCDC97 CCDC9B CCIN CCKBR CCL11 CCN1 CCN2 CCN3 CCN4 CCN5 CCNA1 CCNB1
CCNB1IP1 CCNB2 CCNB3 CCND1 CCND2 CCND3 CCNDBP1 CCNE1 CCNG1 CCNI CCNK CCNL1 CCNL2 CCNY CCNYL1 CCP110 CCPG1 CCR7 CCRL2 CCSAP CCSER2 CCT2 CCT5 CCT6B CCZ1
CCZ1B CD109 CD151 CD200R1 CD209 CD274 CD2AP CD2BP2 CD300LG CD320 CD33 CD34 CD36 CD40 CD46 CD47 CD55 CD63 CD69 CD9 CD99 CDADC1 CDAN1 CDC14A CDC14B
CDC20 CDC23 CDC25B CDC25C CDC27 CDC34 CDC37 CDC42 CDC42BPA CDC42EP1 CDC42EP3 CDC42EP4 CDC50A CDC50CP CDC5L CDC7 CDCA2 CDCA3 CDCA5 CDCA7 CDCP1 CDH1 CDH12 CDH13 CDH2
CDH24 CDH3 CDH5 CDHR1 CDIP1 CDIPT CDK10 CDK11B CDK12 CDK13 CDK14 CDK15 CDK16 CDK17 CDK19 CDK2 CDK20 CDK2AP1 CDK5 CDK5R1 CDK5RAP2 CDK5RAP3 CDK7 CDK8 CDK9
CDKAL1 CDKL3 CDKN1B CDKN1C CDKN2AIP CDKN2C CDNF CDON CDR2 CDS1 CDY1 CDY1B CDY2A CDY2B CDYL CEACAM19 CEACAM21 CEBPA CEBPB CEBPD CEBPG CEBPZ CEL CELF1 CEND1
CENPA CENPB CENPC CENPI CENPM CENPN CENPO CENPQ CENPT CENPU CEP104 CEP112 CEP120 CEP128 CEP135 CEP152 CEP164 CEP170 CEP19 CEP192 CEP20 CEP250 CEP290 CEP295 CEP43
CEP44 CEP57 CEP63 CEP70 CEP72 CEP76 CEP85 CEP85L CEP95 CEP97 CERCAM CERS3 CERT1 CES1 CES2 CES4A CETN1 CETN2 CETN3 CFAP184 CFAP221 CFAP263 CFAP298 CFAP410 CFAP43
CFAP45 CFAP46 CFAP52 CFAP53 CFAP54 CFAP58 CFAP65 CFAP70 CFAP74 CFAP91 CFD CFDP1 CFH CFL1 CFL2 CFLAR CGA CGAS CGB3 CGB5 CGB7 CGB8 CGGBP1 CGNL1 CGREF1
CH25H CHAC2 CHAD CHAF1A CHAF1B CHAMP1 CHAT CHCHD1 CHCHD3 CHCHD4 CHCHD7 CHD5 CHD7 CHD8 CHDH CHEK1 CHEK2 CHFR CHIC1 CHID1 CHKA CHMP1A CHMP1B CHMP2B CHMP3
CHMP4A CHMP4B CHMP6 CHMP7 CHORDC1 CHP1 CHPF CHPT1 CHRAC1 CHRDL1 CHST1 CHST14 CHST2 CHST3 CHST9 CHSY3 CHTF18 CHTF8 CHTOP CHURC1-FNTB CIAO2B CIAPIN1 CIB1 CIB4 CILP
CIMAP1A CIMAP3 CIMIP2A CIP2A CIPC CIRBP CIRSR CISD2 CISH CIZ1 CKAP2 CKAP2L CKAP4 CKAP5 CLASP1 CLASP2 CLC CLCN2 CLCN3 CLCN7 CLCNKB CLDN12 CLDN14 CLDN6 CLDN7
CLDND2 CLEC10A CLEC12B CLEC1A CLEC1B CLEC2D CLEC3A CLEC3B CLEC4M CLGN CLIC4 CLIC5 CLINT1 CLIP3 CLK2 CLK3 CLMN CLN3 CLN5 CLN8 CLOCK CLP1 CLPB CLPP CLPTM1
CLPTM1L CLPX CLSTN2 CLTC CLTCL1 CLU CLUH CMA1 CMAS CMBL CMC2 CMKLR1 CMKLR2 CMPK2 CMTM1 CMTM2 CMTM3 CMTM6 CMTM7 CMTR1 CMTR2 CMYA5 CNBD2 CNBP CNDP2
CNEP1R1 CNIH4 CNKSR1 CNKSR2 CNN1 CNN2 CNN3 CNNM1 CNNM2 CNNM3 CNNM4 CNOT1 CNOT10 CNOT11 CNOT12 CNOT2 CNOT4 CNOT6L CNOT7 CNOT8 CNPPD1 CNPY3 CNPY4 CNST CNTD1
CNTN2 CNTN3 CNTN4 CNTRL CNTROB COA1 COA3 COA6 COA8 COASY COBL COBLL1 COG2 COG3 COG4 COG5 COG7 COL13A1 COL14A1 COL15A1 COL16A1 COL18A1 COL1A2 COL23A1 COL3A1
COL4A1 COL4A2 COL4A5 COL5A1 COL5A2 COL5A3 COL6A1 COL6A2 COL6A3 COL6A5 COL7A1 COL9A1 COLEC10 COLEC11 COLEC12 COLGALT1 COMMD1 COMMD10 COMMD4 COMMD5 COMMD8 COMP COMT COP1 COPA
COPB1 COPB2 COPE COPG1 COPS4 COPS6 COPS7A COPS7B COPZ1 COQ10A COQ10B COQ7 COQ8A COQ8B COQ9 CORO1B CORO2A CORO6 COTL1 COX15 COX20 COX4I1 COX4I2 COX6A1 COX6B2
COX7A1 COX7A2L COX7B COX7C COXFA4L3 CPAMD8 CPD CPEB1 CPEB3 CPLANE1 CPM CPNE2 CPO CPOX CPPED1 CPQ CPS1 CPSF2 CPSF3 CPSF7 CPT2 CPVL CPXCR1 CPXM2 CRABP2
CRACR2B CRAMP1 CRAT CRB3 CRCP CREB1 CREB3L2 CREB3L4 CREB5 CREBRF CREBZF CREG1 CREM CRH CRIP1 CRISP2 CRISP3 CRISPLD1 CRISPLD2 CRK CRNKL1 CRTAP CRY1 CRY2 CRYBA2
CRYBG1 CRYBG3 CRYGB CRYGD CRYM CRYZ CRYZL1 CSDE1 CSE1L CSF1 CSF1R CSF2RA CSF3R CSGALNACT1 CSH1 CSH2 CSHL1 CSK CSMD3 CSN1S1 CSN2 CSN3 CSNK1A1 CSNK1A1L CSNK1D
CSNK1E CSNK1G2 CSNK1G3 CSNK2A1 CSNK2A2 CSPP1 CSRP1 CSRP2 CSRP3 CST3 CST8 CST9L CSTB CSTF1 CSTF2 CSTF2T CSTF3 CSTL1 CT83 CTAG2 CTAGE1 CTAGE4 CTAGE8 CTBP2 CTBS
CTCF CTCFL CTDP1 CTDSP1 CTNNA2 CTNNB1 CTNNBL1 CTNND1 CTNS CTPS1 CTPS2 CTR9 CTSA CTSB CTSF CTSS CTSZ CTTN CTTNBP2 CUL1 CUL3 CUL4B CUL5 CUL7 CUL9
CUX1 CWC22 CWC27 CWF19L1 CXADR CXCL1 CXCL12 CXCL16 CXCL9 CXCR1 CXCR2 CXCR3 CXorf66 CXXC1 CXXC5 CYB561 CYB561A3 CYB5A CYB5B CYB5D1 CYB5R1 CYB5R2 CYB5R3 CYB5R4 CYBRD1
CYFIP1 CYLC1 CYLC2 CYLD CYP11A1 CYP19A1 CYP1A1 CYP27C1 CYP2A6 CYP2C8 CYP2C9 CYP2U1 CYP39A1 CYP4B1 CYP4F12 CYP4V2 CYP4Z1 CYP7A1 CYREN CYRIA CYRIB CYS1 CYSLTR1 CYSLTR2 CYTH1
CYTH2 CYTH3 CYTIP CYYR1 D2HGDH DAAM1 DAB2 DACH1 DACT1 DACT2 DAG1 DAGLB DALRD3 DAOA DAP DAP3 DAPK1 DARS2 DAW1 DAZ1 DAZ2 DAZ3 DAZ4 DAZAP1 DAZAP2
DAZL DBF4 DBN1 DBNDD2 DBNL DBP DCAF1 DCAF10 DCAF11 DCAF12 DCAF13 DCAF15 DCAF16 DCAF4 DCAF6 DCAF7 DCD DCDC1 DCK DCLRE1A DCLRE1B DCP1B DCP2 DCPS DCST1
DCST2 DCT DCTD DCTN2 DCTN4 DCTN5 DCTPP1 DCUN1D3 DCUN1D4 DCXR DDAH1 DDB1 DDB2 DDC DDHD1 DDHD2 DDI1 DDIAS DDIT4 DDO DDR2 DDRGK1 DDX1 DDX10 DDX11
DDX18 DDX19A DDX19B DDX20 DDX21 DDX24 DDX25 DDX28 DDX31 DDX3X DDX3Y DDX4 DDX41 DDX42 DDX43 DDX49 DDX53 DDX54 DDX55 DDX56 DDX60 DEAF1 DECR2 DEDD DEFB1
DEFB106A DEFB106B DEFB107A DEFB107B DEFB108B DEFB118 DEFB119 DEFB121 DEFB123 DEFB124 DEFB125 DEFB126 DEFB127 DEFB128 DEFB129 DEFB132 DEFB4A DEFB4B DEGS1 DEK DELE1 DENND1A DENND1B DENND2B DENND2C
DENND2D DENND3 DENND4A DENND5A DENND5B DENND6A DENND6B DENR DEPDC1 DEPDC1B DEPDC5 DEPDC7 DEPP1 DEPTOR DERL3 DET1 DEUP1 DFFA DGAT2 DGCR2 DGCR8 DGKA DGKD DGKE DGKH
DGKQ DGLUCY DHCR24 DHCR7 DHDDS DHDH DHODH DHPS DHRS1 DHRS11 DHRS12 DHRS3 DHRS4 DHRSX DHTKD1 DHX15 DHX29 DHX30 DHX32 DHX33 DHX36 DHX38 DHX40 DHX57 DHX9
DIABLO DIAPH3 DIDO1 DIMT1 DIO2 DIO3 DIP2A DIP2C DIPK1C DIPK2A DIPK2B DIRAS2 DIS3 DIS3L2 DISP1 DIXDC1 DKC1 DKFZP666M039.1-201 DKFZP686D09174.1-001 DKK2 DKKL1 DLAT DLD DLEC1 DLG4
DLGAP1 DLGAP2 DLK1 DLL4 DLX3 DLX4 DLX5 DMAC1 DMAC2 DMAC2L DMAP1 DMC1 DMD DMKN DMRT1 DMRT2 DMRT3 DMRTA1 DMRTA2 DMRTB1 DMRTC1 DMRTC2 DMTF1 DNAAF1 DNAAF11
DNAAF3 DNAAF6 DNAH1 DNAH10 DNAH11 DNAH17 DNAH2 DNAH3 DNAH5 DNAH7 DNAH8 DNAI1 DNAI2 DNAI4 DNAJA1 DNAJA2 DNAJA3 DNAJA4 DNAJB1 DNAJB11 DNAJB12 DNAJB13 DNAJB14 DNAJB6 DNAJB8
DNAJC10 DNAJC11 DNAJC13 DNAJC15 DNAJC16 DNAJC2 DNAJC21 DNAJC24 DNAJC27 DNAJC4 DNAJC5B DNAJC5G DNAJC8 DNAL4 DNALI1 DNASE1 DNASE1L1 DNHD1 DNLZ DNM2 DNMBP DNMT3A DNMT3B DNMT3L DNPEP
DNPH1 DNTT DNTTIP2 DOC2A DOCK1 DOCK11 DOCK5 DOCK7 DOCK8 DOCK9 DOK7 DONSON DOP1B DPCD DPEP2 DPEP3 DPF2 DPH6 DPH7 DPM1 DPP3 DPP4 DPP8 DPP9 DPPA3
DPPA4 DPT DPY19L1 DPY19L2 DPY19L4 DPYD DPYSL2 DQX1 DR1 DRAM1 DRC1 DRC11 DRC3 DRC4 DRC7 DRC8 DRC9 DRD5 DRG1 DROSHA DSC2 DSCC1 DSE DSEL DSG1
DSG4 DSN1 DST DSTN DSTYK DTL DTNBP1 DUS3L DUS4L DUSP10 DUSP12 DUSP15 DUSP18 DUSP19 DUSP28 DUSP3 DUSP4 DUSP5 DUSP7 DUSP9 DVL3 DYM DYNC1H1 DYNC1I2 DYNC1LI2
DYNC2H1 DYNC2LI1 DYNLRB1 DYNLRB2 DYNLT1 DYNLT3 DYNLT4 DYRK1B DYRK2 DYRK4 DYSF DZANK1 DZIP1 DZIP1L DZIP3 E2F5 E2F7 E2F8 E4F1 E7EVK2_HUMAN E9PME8_HUMAN EAF1 EAPP EARS2 EBAG9
EBF1 EBP ECD ECE1 ECE2 ECHDC2 ECHDC3 ECHS1 ECI1 ECI2 ECM1 ECM2 ECSCR ECT2 EDARADD EDC3 EDC4 EDEM1 EDEM2 EDEM3 EDN1 EDN3 EDNRA EDNRB EDRF1
EEF1AKMT3 EEF1B2 EEF1E1 EEF1G EEF2 EEPD1 EFCAB10 EFCAB12 EFCAB13 EFCAB14 EFCAB3 EFCAB5 EFCAB6 EFCC1 EFEMP2 EFHB EFHC2 EFHD1 EFHD2 EFL1 EFNB1 EFNB3 EFR3A EGFL6 EGFL7
EGFLAM EGFR EGLN2 EGLN3 EGR2 EGR3 EHBP1 EHD2 EHD4 EHHADH EHMT1 EID3 EIF1AX EIF2AK1 EIF2AK2 EIF2AK3 EIF2AK4 EIF2B3 EIF2B4 EIF2S1 EIF2S2 EIF2S3B EIF3A EIF3B EIF3C
EIF3D EIF3G EIF3J EIF3K EIF3L EIF3M EIF4A3 EIF4B EIF4E EIF4E2 EIF4EBP1 EIF4EBP2 EIF4ENIF1 EIF4G1 EIF4G3 EIF5 EIF5A EIF5AL1 EIF5B EIF6 ELAPOR1 ELAVL1 ELAVL2 ELK1 ELK3
ELL2 ELMO1 ELMO2 ELMOD2 ELOA ELOA2 ELOB ELOVL2 ELOVL5 ELOVL6 ELP2 ELP3 ELP4 ELP5 ELSPBP1 EMB EMC1 EMC10 EMC4 EMC6 EMC8 EMCN EMD EME1 EMILIN1
EMILIN3 EML1 EML2 EML3 EML4 EML5 EML6 EMSY ENAH ENDOG ENDOU ENG ENGASE ENKD1 ENKUR ENO1 ENO2 ENOPH1 ENOSF1 ENOX1 ENPEP ENPP1 ENPP2 ENPP3 ENPP6
ENSA ENTPD1 ENTPD6 ENY2 EOGT EP400 EPB41L5 EPC1 EPC2 EPCAM EPDR1 EPG5 EPHA1 EPHA10 EPHA6 EPHB3 EPHB4 EPHX1 EPHX2 EPM2AIP1 EPN1 EPN2 EPN3 EPOR EPPIN
EPPIN-WFDC6 EPPK1 EPRS1 EPS8 EPS8L2 EPX EPYC EQTN ERAL1 ERAP1 ERBB3 ERBIN ERCC1 ERCC2 ERCC3 ERCC6L ERCC6L2 ERCC8 ERFE ERG ERGIC1 ERGIC2 ERGIC3 ERI1 ERI2
ERLEC1 ERLIN2 ERLN ERMAP ERMARD ERMP1 ERN1 ERO1B ERP29 ERP44 ERRFI1 ERVFRD-1 ERVW-1 ESAM ESCO1 ESCO2 ESF1 ESM1 ESPN ESR1 ESR2 ESRP1 ESRP2 ESRRA ESRRB
ESRRG ESYT1 ESYT3 ETAA1 ETF1 ETFBKMT ETFDH ETNK2 ETS1 ETS2 ETV2 ETV3 ETV5 ETV6 EVA1A EVA1B EVI5L EVL EWSR1 EXD1 EXD2 EXO1 EXO5 EXOC1 EXOC2
EXOC3 EXOC3L2 EXOC4 EXOC7 EXOSC10 EXOSC2 EXOSC3 EXOSC8 EXPH5 EXT1 EXT2 EXTL3 EYA4 EZH1 EZH2 EZR F10 F11R F2 F2RL1 F5 F8WBD0_HUMAN F8WCA3_HUMAN FAABTP FAAP24
FABP3 FABP5 FABP7 FADD FADS2 FAF1 FAH FAHD2B FAIM FAM107A FAM107B FAM111A FAM114A2 FAM120A FAM120B FAM131A FAM133B FAM13B FAM161A FAM162A FAM163A FAM169A FAM170A FAM171B FAM174B
FAM174C FAM184A FAM185A FAM186B FAM187B FAM193B FAM194C FAM209A FAM209B FAM20A FAM220A FAM234A FAM241B FAM32A FAM3B FAM50A FAM50B FAM53A FAM76A FAM76B FAM81B FAM89B FAM8A1 FAM9B FAM9C
FANCA FANCB FANCE FANCG FANCM FANK1 FAP FAR1 FAR2 FARP1 FARP2 FARSA FARSB FASTK FASTKD1 FASTKD2 FASTKD3 FASTKD4 FAT2 FATE1 FAU FAXC FAXDC2 FBF1 FBH1
FBL FBLIM1 FBLN2 FBLN5 FBLN7 FBN1 FBN2 FBXL19 FBXL22 FBXL3 FBXL5 FBXL7 FBXO11 FBXO15 FBXO17 FBXO21 FBXO24 FBXO25 FBXO27 FBXO3 FBXO30 FBXO31 FBXO33 FBXO34 FBXO38
FBXO4 FBXO5 FBXO7 FBXO8 FBXO9 FBXW2 FBXW5 FBXW7 FCGR2A FCGR2B FCGR3A FCGR3B FCGRT FCHO2 FCN1 FCN3 FCRLB FCSK FDFT1 FDX1 FDXR FECH FEM1A FEM1B FEM1C
FER FERMT2 FERRY3 FEZ2 FEZF1 FFAR3 FGB FGD4 FGD5 FGD6 FGF18 FGF2 FGF22 FGF3 FGF5 FGF8 FGFBP1 FGFR1 FGFR1OP2 FGFR2 FGFR4 FGGY FH FHL1 FHL2
FHL5 FHOD3 FIBIN FIBP FICD FIGNL1 FIMP1 FIP1L1 FITM2 FKBP10 FKBP1A FKBP2 FKBP3 FKBP4 FKBP5 FKBPL FLACC1 FLAD1 FLI1 FLNB FLT1 FLT3 FLT4 FLVCR2 FLYWCH1
FLYWCH2 FMNL3 FMO5 FMOD FMR1 FMR1NB FN1 FN3KRP FNBP1 FNBP4 FNDC1 FNDC11 FNDC3A FNDC3B FNDC4 FNDC7 FNDC8 FNIP2 FNTA FNTB FOLR1 FOLR2 FOXA1 FOXA3 FOXB1
FOXD4 FOXD4L1 FOXI2 FOXJ1 FOXM1 FOXN2 FOXO1 FOXO3 FOXP1 FOXR2 FOXRED1 FOXRED2 FPGS FPGT FPR3 FRAS1 FRAT1 FRAT2 FREM1 FRK FRMD1 FRMD3 FRMD4B FRMD6 FRMD8
FRMPD1 FRS2 FRS3 FRYL FRZB FSAF1 FSBP FSCB FSCN1 FSCN3 FSD1 FSHR FSTL1 FSTL3 FTHL17 FTL FTO FTSJ3 FUBP3 FUCA1 FUCA2 FUNDC2 FUT4 FUT7 FXR1
FXYD1 FXYD3 FXYD6 FXYD7 FYCO1 FYN FYTTD1 FZD2 FZD6 G2E3 G3BP1 G3BP2 GAA GAB1 GABARAPL1 GABARAPL2 GABPB1 GABPB2 GABRB3 GAD1 GADD45A GADD45B GADL1 GAGE2D GAK
GAL GAL3ST4 GALC GALE GALK2 GALM GALNS GALNT10 GALNT11 GALNT14 GALNT18 GALNT6 GALNT7 GALNTL5 GALR3 GAN GANAB GANC GAPDH GAPDHS GAPVD1 GAR1 GAREM1 GARIN2 GARIN3
GARIN4 GARNL3 GART GAS1 GAS2L3 GAS6 GASK1A GASK1B GATA2 GATA3 GATAD1 GATAD2A GBA1 GBE1 GBP1 GBP4 GCC1 GCC2 GCGR GCK GCLC GCM1 GCNA GCNT1 GCNT2
GCNT7 GCSH GDAP1 GDAP2 GDF15 GDF5 GDF5-AS1 GDF6 GDF7 GDI2 GDPD3 GDPD5 GEM GEMIN4 GEMIN5 GEMIN6 GEMIN7 GET1 GET3 GET4 GFER GFI1 GFM1 GFUS GGA1
GGA2 GGA3 GGN GGPS1 GGT1 GGT5 GGT6 GGTLC2 GH1 GH2 GHDC GHR GHRL GIGYF1 GIGYF2 GIMAP2 GIMAP4 GIMAP5 GIMAP6 GIMAP7 GINM1 GINS4 GIPC2 GJA4 GJA5
GJA9 GJB1 GJB3 GJB7 GJC1 GK GK2 GKAP1 GLA GLB1 GLCCI1 GLE1 GLG1 GLIPR1L1 GLIPR1L2 GLIPR2 GLIS1 GLIS3 GLMN GLMP GLO1 GLP1R GLRX2 GLRX5 GLS
GLT8D1 GLTP GLUD1 GLUD2 GLUL GLYR1 GM2A GMCL1 GMEB2 GML GMPPB GMPR GMPR2 GMPS GNA11 GNA12 GNA13 GNAI2 GNAL GNAO1 GNAQ GNB1 GNB2 GNB4 GNB5
GNG11 GNG12 GNG5 GNG7 GNGT1 GNLY GNMT GNPDA1 GNPDA2 GNPTG GNRHR GNRHR2 GNS GOLGA1 GOLGA2 GOLGA3 GOLGA4 GOLGA5 GOLGA6A GOLGA7 GOLGA8F GOLGA8G GOLPH3 GOLPH3L GOLT1B
GORAB GORASP1 GORASP2 GOSR1 GOT1 GOT1L1 GP1BA GP1BB GPAA1 GPAT2 GPAT3 GPAT4 GPATCH11 GPATCH2 GPATCH4 GPATCH8 GPBAR1 GPBP1 GPBP1L1 GPC5 GPCPD1 GPD1L GPD2 GPER1 GPHN
GPI GPN1 GPN2 GPN3 GPR135 GPR137 GPR157 GPR160 GPR176 GPR18 GPR183 GPR20 GPR31 GPR34 GPR82 GPR87 GPRASP2 GPRC5B GPRC5C GPRC5D GPRIN1 GPS1 GPS2 GPX1 GPX3
GPX4 GRAMD1C GRAMD2B GRB10 GRB14 GRB2 GRB7 GREB1L GRHL1 GRHL2 GRHL3 GRHPR GRID1 GRIK3 GRK2 GRK4 GRK6 GRM1 GRN GRPEL1 GRPEL2 GRPR GRSF1 GRTP1 GSC
GSDMC GSDMD GSDME GSG1 GSK3B GSKIP GSN GSR GSTA3 GSTA4 GSTCD GSTK1 GSTM1 GSTM2 GSTM3 GSTM4 GSTO1 GSTO2 GSTZ1 GTF2A1L GTF2F2 GTF2H2C GTF2H3 GTF2I GTF2IRD2
GTF3C1 GTF3C3 GTF3C4 GTF3C5 GTPBP10 GTPBP2 GTPBP4 GTSE1 GTSF1 GUCA1A GUCA2A GUCA2B GUCY1A1 GUCY2C GUK1 GULP1 GUSB GXYLT1 GYG1 GYS1 H0YGG7_HUMAN H0YNI0_HUMAN H1-0 H1-1 H1-2
H1-7 H2AC1 H2AC12 H2AC25 H2AX H2AZ1 H2BC1 H2BC10 H2BC12 H2BC13 H2BC4 H2BC5 H2BC6 H2BC7 H2BC8 H2BW1 H3-3A H3-3B H3-4 H3-5 H3BM72_HUMAN H3BML4_HUMAN H3BMM0_HUMAN H3BN98_HUMAN H3BPM9_HUMAN
H3BT92_HUMAN H3C1 H3C10 H3C11 H3C12 H3C2 H3C3 H3C4 H3C6 H3C7 H3C8 H4C1 H4C11 H4C12 H4C13 H4C14 H4C15 H4C16 H4C2 H4C3 H4C4 H4C5 H4C6 H4C8 H4C9
H6PD H7BYR5_HUMAN HAAO HACD2 HACE1 HACL1 HACL2 HADHA HAGH HAPLN1 HARBI1 HARS1 HASPIN HAT1 HAUS1 HAUS6 HAUS7 HAUS8 HBG1 HBG2 HBP1 HBS1L HCCS HCFC1 HCFC1R1
HCFC2 HCST HDAC11 HDAC2 HDAC4 HDAC5 HDAC6 HDAC7 HDAC8 HDDC2 HDDC3 HDHD2 HDHD5 HDLBP HEATR6 HEATR9 HEBP1 HEBP2 HECA HECTD1 HECTD4 HECW2 HEG1 HELLS HELQ
HEMK1 HENMT1 HERC6 HERPUD1 HERPUD2 HES6 HEXD HEXIM2 HEY1 HEY2 HFM1 HGF HGS HGSNAT HHAT HHEX HHIP HIBADH HIBCH HIC2 HID1 HIF1A HIF3A HIGD1B HINFP
HINT1 HIPK1 HIPK2 HIPK4 HK1 HK2 HLA-G HLCS HLF HLTF HM13 HMBOX1 HMCES HMCN2 HMG20A HMG20B HMGA1 HMGB1 HMGB2 HMGB4 HMGCL HMGCS1 HMGN1 HMGN4 HMGN5
HMGXB3 HMMR HMOX2 HMX2 HNRNPA0 HNRNPA1 HNRNPAB HNRNPC HNRNPD HNRNPDL HNRNPF HNRNPH3 HNRNPLL HNRNPM HNRNPR HNRNPU HNRNPUL1 HOMER3 HOMEZ HOOK1 HOOK2 HOOK3 HORMAD1 HORMAD2 HOXA1
HOXA11 HOXA3 HOXA5 HOXA7 HOXB2 HOXB3 HOXB4 HOXB6 HOXB8 HOXB9 HOXC10 HOXC11 HOXD4 HP HP1BP3 HPD HPGD HPGDS HPN HPS1 HPS3 HPS4 HPS5 HPSE HPX
HRG HRH1 HS1BP3 HS2ST1 HS3ST3B1 HS3ST5 HS6ST2 HSD11B1 HSD11B1L HSD11B2 HSD17B1 HSD17B12 HSD17B3 HSD17B7 HSD3B1 HSD3B7 HSDL2 HSF2BP HSF5 HSFX1 HSFX2 HSFY1 HSFY2 HSH2D HSP90AA1
HSP90AB1 HSPA12B HSPA13 HSPA14 HSPA4 HSPA4L HSPA6 HSPA8 HSPA9 HSPB1 HSPB7 HSPB8 HSPB9 HSPBAP1 HSPBP1 HSPD1 HSPE1 HSPH1 HTR1B HTR1D HTR2A HTR2B HTR2C HTR7 HTRA1
HTRA3 HTRA4 HUWE1 HVCN1 HYAL2 HYCC1 HYCC2 HYDIN HYI HYKK HYLS1 HYPK I3L0E3_HUMAN IARS2 ICAM4 ICE1 ICE2 ID1 ID4 IDE IDH1 IDH2 IDH3B IDH3G IDO1
IDO2 IER3 IFFO1 IFI16 IFI27 IFI27L2 IFI30 IFI44L IFI6 IFIH1 IFITM1 IFITM3 IFNA2 IFNAR1 IFNAR2 IFRD1 IFRD2 IFT122 IFT172 IFT20 IFT22 IFT38 IFT43 IFT46 IFT54
IFT56 IFT57 IFT70A IFT74 IFT80 IFT88 IGBP1 IGDCC3 IGF1R IGFBP1 IGFBP2 IGFBP4 IGFBP5 IGFBP6 IGFBP7 IGFBPL1 IGFN1 IGLL1 IGSF1 IGSF10 IGSF11 IHH IHO1 IKBIP IKBKB
IKBKG IKZF2 IL10RA IL12RB1 IL13RA2 IL15 IL16 IL17RA IL17RB IL17RC IL17RD IL17RE IL18BP IL1R1 IL1R2 IL1RAP IL1RAPL1 IL2 IL20 IL22RA2 IL25 IL33R IL36B IL36RN IL37
IL4I1 IL4R IL6ST IL7R ILF3 ILK ILKAP ILRUN IMMT IMP3 IMP4 IMPACT IMPDH2 INCA1 INCENP INF2 ING1 ING3 ING4 ING5 INHA INHBA INIP INMT INO80
INO80B INO80D INO80E INPP4A INPP4B INPP5A INPP5B INPP5F INSIG1 INSL3 INSL4 INSL6 INSR INTS1 INTS11 INTS13 INTS2 INTS3 INTS4 INTS5 INTS6 INTS7 INTS8 IP6K2 IPCEF1
IPO11 IPO13 IPO4 IPO5 IPO7 IPO8 IPO9 IPPK IQCB1 IQCE IQCN IQGAP1 IQGAP2 IQSEC1 IQUB IRAG1 IRAG2 IRAK1 IRF1 IRF2BP1 IRF6 IRF9 IRGC IRX4 ISCA1
ISG15 ISG20L2 ISL1 ISM2 IST1 ISY1 ISY1-RAB43 ISYNA1 ITCH ITFG2 ITGA11 ITGA3 ITGA5 ITGA7 ITGAV ITGB1 ITGB1BP1 ITGB3 ITGB3BP ITGB6 ITGB8 ITGBL1 ITIH5 ITLN1 ITM2B
ITM2C ITPKC ITPR1 ITPRID2 ITPRIP ITPRIPL1 ITSN1 IVD IVNS1ABP IZUMO1 IZUMO2 IZUMO4 J3QL51_HUMAN JADE1 JADE2 JAG1 JAGN1 JAKMIP1 JAKMIP3 JAM2 JAM3 JARID2 JAZF1 JCAD JHY
JMJD1C JMJD6 JMJD8 JOSD2 JPT1 JPT2 JRKL JTB JUN JUNB JUP KALRN KANK1 KANK2 KANK4 KANSL1 KANSL1L KANSL2 KANSL3 KARS1 KASH5 KAT14 KAT2A KAT5 KAT8
KATNAL2 KATNBL1 KAZN KBTBD8 KCMF1 KCND1 KCNE1 KCNE5 KCNH6 KCNIP1 KCNIP2 KCNJ11 KCNJ13 KCNJ14 KCNJ6 KCNJ8 KCNK5 KCNK6 KCNMA1 KCNMB1 KCNMB2 KCNMB3 KCNN2 KCNN4 KCNQ5
KCNS2 KCNT1 KCTD12 KCTD14 KCTD17 KCTD18 KCTD19 KCTD21 KCTD3 KCTD7 KCTD9 KDELR1 KDELR2 KDELR3 KDF1 KDM1A KDM1B KDM2A KDM2B KDM3A KDM4A KDM4B KDM4C KDM4D KDM5A
KDM5C KDR KDSR KEAP1 KEL KHDC1 KHDC3L KHDRBS3 KHNYN KHSRP KIAA0319L KIAA0586 KIAA0753 KIAA1191 KIAA1217 KIAA1549 KIAA1586 KIAA2013 KIDINS220 KIF14 KIF15 KIF18A KIF18B KIF1B KIF1C
KIF20A KIF20B KIF21A KIF22 KIF23 KIF24 KIF26A KIF27 KIF2A KIF2B KIF2C KIF3A KIF3B KIF3C KIF4A KIF5B KIF6 KIF7 KIF9 KIFAP3 KIFBP KIFC3 KIN KIR2DL3 KIRREL1
KISS1 KIT KLC1 KLC2 KLC3 KLF10 KLF11 KLF17 KLF4 KLF5 KLF6 KLF7 KLF8 KLHDC10 KLHDC2 KLHDC3 KLHL10 KLHL12 KLHL13 KLHL15 KLHL25 KLHL27 KLHL42 KLHL5 KLHL7
KLK10 KLK11 KLK13 KLK5 KLK6 KLK8 KLRD1 KLRK1 KMT2A KMT2C KMT5A KMT5B KMT5C KNL1 KNSTRN KNTC1 KPNA1 KPNA2 KPNA3 KPNA4 KPNA5 KPNA6 KPNB1 KRABD5 KRAS
KRCC1 KREMEN2 KRI1 KRIT1 KRR1 KRT10-AS1 KRT16 KRT17 KRT18 KRT19 KRT23 KRT33A KRT4 KRT6A KRT7 KRT72 KRT8 KRT83 KRTAP1-5 KRTAP2-4 KRTAP21-3 KRTAP26-1 KRTAP3-2 KRTAP5-9 KRTAP6-2
KRTCAP2 KRTDAP KSR2 KTN1 KYAT3 KYNU L2HGDH L3HYPDH L3MBTL1 L3MBTL2 L3MBTL3 L3MBTL4 LACTB LACTB2 LAD1 LAMA2 LAMA5 LAMB4 LAMC2 LAMC3 LAMP1 LAMP2 LAMP3 LAMP5 LAMTOR2
LAMTOR3 LAMTOR5 LANCL1 LANCL2 LAPTM4B LARP1 LARP1B LARP4 LARP6 LARP7 LARS2 LAS1L LATS2 LBH LBX1 LCA5 LCMT1 LCP1 LDAF1 LDB3 LDHA LDHAL6B LDHC LDLR LDLRAD3
LDLRAD4 LDLRAP1 LEF1 LEFTY2 LEMD1 LEMD3 LEP LEPROTL1 LETM1 LETM2 LETMD1 LGALS1 LGALS13 LGALS14 LGALSL LGI4 LGMN LGR5 LGR6 LHCGR LHX2 LHX4 LHX8 LHX9 LIAS
LIAT1 LIFR LIG1 LIG3 LILRB4 LIMA1 LIMCH1 LIMD2 LIMK2 LIMS1 LIMS2 LIMS3 LIMS4 LIN28A LIN54 LIN7A LIN7B LIN7C LIN9 LINC02903 LINC02912 LIPA LIPE LIPG LIPJ
LLGL2 LMAN1 LMAN2L LMBR1L LMBRD1 LMBRD2 LMCD1 LMF1 LMLN LMNB1 LMNTD1 LNPEP LNX1 LONP2 LONRF1 LOXHD1 LOXL1 LOXL2 LOXL3 LOXL4 LPAR1 LPAR3 LPAR6 LPCAT3 LPCAT4
LPGAT1 LPIN1 LPL LRAT LRCH3 LRFN1 LRGUK LRIF1 LRIG1 LRIT1 LRP1 LRP10 LRP8 LRPAP1 LRPPRC LRRC1 LRRC19 LRRC26 LRRC32 LRRC37A LRRC37A3 LRRC37B LRRC3B LRRC40 LRRC41
LRRC45 LRRC46 LRRC47 LRRC52 LRRC55 LRRC57 LRRC59 LRRC8B LRRC8C LRRC8D LRRC8E LRRCC1 LRRFIP2 LRRK2 LRRN1 LRRN4CL LRRTM3 LRTM2 LRTOMT LRWD1 LSG1 LSM11 LSM14A LSM14B LSM5
LSM6 LSMEM1 LSR LTAP1 LTBP3 LTF LTK LTN1 LTV1 LUC7L2 LUC7L3 LUM LUZP1 LUZP4 LY6E LY6K LY86 LY96 LYAR LYPD1 LYPD3 LYPD4 LYPD5 LYPD6 LYPD6B
LYPLA1 LYPLA2 LYPLAL1 LYRM2 LYSMD3 LYZL1 LYZL2 LYZL4 LYZL6 LZIC LZTFL1 LZTS2 M1AP MACROD2 MACROH2A1 MACROH2A2 MAD1L1 MAD2L1 MADCAM1 MADD MAEL MAF MAF1 MAFF MAFK
MAGEA1 MAGEA11 MAGEA3 MAGEB18 MAGED1 MAGED2 MAGEE1 MAGEH1 MAGEL2 MAGI3 MAGOH MAGT1 MAK MAK16 MAL MALT1 MAMDC2 MAMDC4 MAMLD1 MAMSTR MAN1A1 MAN1A2 MAN1B1 MAN2A2 MAN2B1
MAN2C1 MANSC1 MAOA MAP10 MAP1LC3A MAP1LC3B MAP1S MAP2 MAP2K4 MAP2K5 MAP2K6 MAP2K7 MAP3K12 MAP3K13 MAP3K15 MAP3K2 MAP3K3 MAP3K7 MAP4K2 MAP4K3 MAP4K4 MAP4K5 MAP7D1 MAP7D2 MAP7D3
MAPK11 MAPK14 MAPK15 MAPK6 MAPK7 MAPKAPK5 MAPKBP1 MARCHF10 MARCHF5 MARCHF7 MARCHF8 MARF1 MARK3 MARVELD3 MASP1 MAST2 MASTL MAT2A MAT2B MATK MATN2 MATR3 MAU2 MAVS MAX
MB21D2 MBD2 MBD3 MBD4 MBD5 MBD6 MBIP MBNL1 MBNL3 MBOAT1 MBOAT2 MBTPS1 MC5R MCAT MCCC2 MCF2 MCL1 MCM10 MCM2 MCM3 MCM4 MCM5 MCM6 MCM7 MCM8
MCMBP MCMDC2 MCOLN1 MCOLN2 MCOLN3 MCPH1 MCRS1 MCTP1 MCTP2 MCU MCUB MCUR1 MDH1 MDH1B MDK MDM4 MDN1 ME1 ME2 MEA1 MEAF6 MEAK7 MECP2 MECR MED1
MED10 MED13L MED14 MED15 MED18 MED20 MED22 MED23 MED25 MED26 MED29 MED4 MED6 MED8 MEDAG MEF2A MEF2B MEF2D MEFV MEGF11 MEIS1 MEIS2 MEIS3 MELK MELTF
MEMO1 MEN1 MEOX1 MEP1B MESD METAP1 METAP2 METTL13 METTL15 METTL16 METTL23 METTL2B METTL3 METTL4 METTL5 MEX3B MEX3D MFAP2 MFAP3 MFAP3L MFAP4 MFF MFGE8 MFN1 MFN2
MFSD11 MFSD2A MFSD2B MFSD6L MFSD8 MGA MGARP MGAT2 MGAT4B MGAT4C MGLL MGMT MGP MIA MIA2 MIB1 MIB2 MICAL1 MICAL2 MICAL3 MICALL2 MICOS10 MICU1 MICU2 MID1
MID1IP1 MIDEAS MIDN MIEF1 MIER1 MIER3 MIF MIGA1 MIGA2 MIMS2 MINDY1 MINDY3 MIOS MIP MIPEP MIS18A MIS18BP1 MISO1 MITD1 MITF MKLN1 MKNK1 MKNK2 MKRN1 MKS1
MLF1 MLF2 MLH1 MLL4_HUMAN MLLT10 MLLT3 MLLT6 MLPH MLST8 MMADHC MME MMP1 MMP10 MMP11 MMP14 MMP15 MMP16 MMP19 MMP2 MMP23B MMP26 MMP28 MMP7 MMRN2 MMS19
MMS22L MMUT MNAT1 MNMIP1 MNS1 MNT MNX1 MOB1A MOB2 MOB3B MOCS1 MOCS2 MOCS3 MOGS MOK MON1A MORC1 MORC2 MORC4 MORF4L1 MORF4L2 MORN3 MOS MOSPD1 MOSPD2
MOV10 MOV10L1 MPC1 MPHOSPH10 MPHOSPH8 MPI MPLKIP MPP1 MPP7 MPV17L MPV17L2 MPZL1 MR1 MRAS MRC1 MRFAP1L1 MRGBP MRGPRF MRGPRX3 MRM1 MROH7 MRPL13 MRPL15 MRPL17 MRPL2
MRPL20 MRPL23 MRPL24 MRPL28 MRPL3 MRPL30 MRPL33 MRPL34 MRPL36 MRPL37 MRPL4 MRPL41 MRPL42 MRPL43 MRPL44 MRPL45 MRPL51 MRPL52 MRPS11 MRPS17 MRPS21 MRPS28 MRPS31 MRPS5 MRPS6
MRRF MRTFA MRTFB MRTO4 MS4A14 MS4A4A MS4A6E MS4A7 MS4A8 MSANTD4 MSC MSH2 MSH4 MSH6 MSI2 MSL1 MSL2 MSL3 MSLN MSMO1 MSN MSR1 MSRA MSRB3 MSTO1

Term: female reproductive system
The internal and external reproductive organs in the female.
Identifier: BTO:0000083
Parent terms: is a reproductive system
Child terms with annotated genes: female reproductive gland (4617); internal female genital organ (5055); external female genital organ (2)
